# Triose phosphate-isomerase deficiency

Organism: Homo sapiens
Source: Orphanet rare diseases and associated genes

Triosephosphate isomerase (TPI) deficiency is a severe autosomal recessive inherited multisystem disorder of glycolytic metabolism characterized by hemolytic anemia and neurodegeneration.

Associated genes (1):
- TPI1 (triosephosphate isomerase 1): disease-causing germline mutation(s)

Identifier: ORPHA:868
Parent terms: is a Disorder of glycolysis; is a Neurometabolic disease; is a Energy metabolism disorder with epilepsy; is a Hemolytic anemia due to a disorder of glycolytic enzymes
